Gene list: BCL2L1
Species: Homo sapiens
Database: Harmonizome dataset MSigDB Cancer Gene Co-expression Modules
Description: BCL2-like 1. The protein encoded by this gene belongs to the BCL-2 protein family. BCL-2 family members form hetero- or homodimers and act as anti- or pro-apoptotic regulators that are involved in a wide variety of cellular activities. The proteins encoded by this gene are located at the outer mitochondrial membrane, and have been shown to regulate outer mitochondrial membrane channel (VDAC) opening. VDAC regulates mitochondrial membrane potential, and thus controls the production of reactive oxygen species and release of cytochrome C by mitochondria, both of which are the potent inducers of cell apoptosis. Two alternatively spliced transcript variants, which encode distinct isoforms, have been reported. The longer isoform acts as an apoptotic inhibitor and the shorter form acts as an apoptotic activator. [provided by RefSeq, Jul 2008] (NCBI Entrez Gene Database, 598)
Link: http://www.broadinstitute.org/gsea/msigdb/cards/GCM_BCL2L1
Set type: co-expressed gene
Association: gene-gene associations by co-expression of genes across collections of microarray samples
Measurement: gene expression by microarray or RNA-seq

Genes (35):
AAAS, ASB3, BAZ2A, BCL2L1, BOD1L1, BRPF3, CHTOP, COMMD9, CS, CSRNP2, DFFA, FOXO3, GSPT1, GTPBP1, ISCA1, KDM3B, MEPCE, NF2, NUCKS1, PAFAH1B2, PHF2, PRKRA, PRRC2B, RABGEF1, RAN,
RNF41, RTN4, SELENOI, TAF9B, TMEM120A, TNPO2, TRIM33, UBE2E3, WNK1, ZNF529
